retinitis pigmentosa 75
Homo sapiens, GenCC gene-disease validity submissions

Identifier: MONDO:0014871

Genes (1):
- AGBL5 (AGBL carboxypeptidase 5): strong (autosomal recessive, Labcorp Genetics (formerly Invitae)) PMID:26355662 PMID:26720455; strong (autosomal recessive, G2P) PMID:26720455 PMID:27764769; strong (autosomal recessive, PanelApp Australia) PMID:26355662 PMID:26720455
